# resistance to chemicals: decreased (cadmium sulfate)

Organism: Candida albicans SC5314
Source: Candida Genome Database phenotype annotations

Genes whose perturbation gives this phenotype (1):
- SSK1 (mitogen-activated protein kinase kinase kinase): null, homozygous diploid, classical genetics PMID:39715274

Parent terms: is a resistance to chemicals: decreased
